Disease: combined oxidative phosphorylation deficiency 28
Species: Xenopus laevis
Database: Alliance of Genome Resources disease annotations
Description: A combined oxidative phosphorylation deficiency that has material basis in homozygous or compound heterozygous mutation in the SLC25A26 gene on chromosome 3p14.1.
Identifier: DOID:0111470
Synonyms: COXPD28; neonatal severe cardiopulmonary failure due to mitochondrial methylation defect
Parent terms: is a autosomal recessive disease; is a combined oxidative phosphorylation deficiency
Evidence codes: IEA electronic annotation

Associated genes (1):
- slc25a26.L (solute carrier family 25 (S-adenosylmethionine carrier), member 26 L homeolog): implicated via orthology, IEA based on SLC25A26 (Hsa)
